Organism: Candida albicans SC5314
Source: Gene Ontology annotations
Aspect: molecular function
Evidence codes: IBA biological aspect of ancestor; IEA electronic annotation

Genes annotated directly (1):
- CAALFM_C604080WA (methionine aminopeptidase): enables, IBA

Genes annotated directly: enables, IEA (4):
APE3 CAALFM_C105670WA CAALFM_C603960WA CAALFM_C604650WA

Further genes annotated to more specific terms (12):
- LAP41 (metalloaminopeptidase)
- APE2 (metallo-aminopeptidase)
- ECM14 (putative metallocarboxypeptidase)
- CAALFM_C200360CA (aminopeptidase P)
- CAALFM_C110820CA (aspartyl aminopeptidase)
- CAALFM_C114450CA (putative Xaa-Pro dipeptidase)
- CAALFM_C604180WA (uncharacterized protein)
- CAALFM_C303560WA (aminopeptidase)
- CAALFM_C406850CA (methionine aminopeptidase)
- CAALFM_C401830CA (uncharacterized protein)
- CAALFM_C403050CA (Gly-Xaa carboxypeptidase)
- LAP4 (Lap4p)

GO term: metalloexopeptidase activity
Catalysis of the hydrolysis of a peptide bond not more than three residues from the N- or C-terminus of a polypeptide chain by a mechanism in which water acts as a nucleophile, one or two metal ions hold the water molecule in place, and charged amino acid side chains are ligands for the metal ions.
Identifier: GO:0008235
Parent terms: is a metallopeptidase activity; is a exopeptidase activity
Child terms with annotated genes: metallocarboxypeptidase activity (3); metalloaminopeptidase activity (9)
